Organism: Macaca mulatta
Source: Gene Ontology annotations
Aspect: biological process
Evidence codes: IEA electronic annotation

Genes annotated directly (1):
- ABCA2 (ATP binding cassette subfamily A member 2): involved in, IEA

Further genes annotated to more specific terms (1):
- SPHK1 (sphingosine kinase 1)

GO term: negative regulation of sphingolipid biosynthetic process
Any process that decreases the rate, frequency or extent of sphingolipid biosynthesis. Sphingolipid biosynthesis is the chemical reactions and pathways resulting in the formation of sphingolipids, any of a class of lipids containing the long-chain amine diol sphingosine or a closely related base (a sphingoid).
Identifier: GO:0090155
Parent terms: is a negative regulation of lipid biosynthetic process; is a regulation of sphingolipid biosynthetic process
Regulates: negatively regulates sphingolipid biosynthetic process
Child terms with annotated genes: negative regulation of ceramide biosynthetic process (1)
